Organism: Homo sapiens
Source: Harmonizome dataset COSMIC Cell Line Gene CNV Profiles
Set type: cell line
Association: gene-cell line associations by copy number variation of gene across cell lines
Measurement: copy number variation by microarray

Low copy number (29):
- MIR4473 (microRNA 4473)
- TRAC (T cell receptor alpha constant)
- MLLT3 (MLLT3 super elongation complex subunit)
- MIR4474 (microRNA 4474)
- TRDC (T cell receptor delta constant)
- MIR491 (microRNA 491)
- SNORA30 (small nucleolar RNA, H/ACA box 30)
- FOCAD (focadhesin)
- HACD4 (3-hydroxyacyl-CoA dehydratase 4)
- IFNB1 (interferon beta 1)
- IFNW1 (interferon omega 1)
- IZUMO3 (IZUMO family member 3)
- IFNA21 (interferon alpha 21)
- IFNA4 (interferon alpha 4)
- IFNA16 (interferon alpha 16)
- IFNA17 (interferon alpha 17)
- IFNA14 (interferon alpha 14)
- IFNA10 (interferon alpha 10)
- IFNA7 (interferon alpha 7)
- IFNA22P (interferon alpha 22, pseudogene)
- IFNA5 (interferon alpha 5)
- ELAVL2 (ELAV like RNA binding protein 2)
- KLHL9 (kelch like family member 9)
- IFNA6 (interferon alpha 6)
- IFNA13 (interferon alpha 13)
- IFNA2 (interferon alpha 2)
- IFNA8 (interferon alpha 8)
- IFNA1 (interferon alpha 1)
- IFNE (interferon epsilon)

Set: RS4-11
Human B cell precursor leukemia cell line; established from the bone marrow of a 32-year-old woman with acute lymphoblastic leukemia (ALL L2) in first relapse. (BRENDA Tissue and Enzyme Source Ontology, BTO_0004505)
